Gene set: Lung-plasmacytoid Dendritic Cell
Species: Homo sapiens
Database: Enrichr library Tabula Sapiens
Set type: marker genes of a cell type
Resource: https://tabula-sapiens-portal.ds.czbiohub.org/

Genes (100):
ACTG1, B2M, CCDC50, CD74, CLIC3, CYBA, EEF1A1, EEF1B2, EIF1, FAU, FTH1, GZMB, H3-3B, HERPUD1, HLA-A, HSP90AA1, IRF7, IRF8, ITM2C, JCHAIN, LTB, MT-ATP6, MT-CO1, MT-CO2, MT-CO3,
MT-CYB, MT-ND1, MT-ND2, MT-ND3, MT-ND4, MYL12A, NACA, PPP1R14B, PTGDS, PTMA, RACK1, RPL10A, RPL11, RPL12, RPL13A, RPL14, RPL15, RPL18, RPL18A, RPL19, RPL21, RPL23A, RPL27, RPL28, RPL29,
RPL3, RPL30, RPL32, RPL34, RPL35, RPL35A, RPL37, RPL37A, RPL39, RPL41, RPL5, RPL6, RPL7A, RPL8, RPL9, RPLP0, RPLP1, RPLP2, RPS11, RPS13, RPS14, RPS15, RPS15A, RPS16, RPS18,
RPS19, RPS2, RPS20, RPS21, RPS23, RPS24, RPS25, RPS27, RPS27A, RPS28, RPS29, RPS3, RPS3A, RPS4X, RPS5, RPS6, RPS7, RPS8, RPS9, RPSA, SEC61B, TMSB10, TMSB4X, TPT1, UBA52
